microRNA set: Tsta3
Species: Mus musculus
Database: miEAA, NPInter mature

microRNAs (12):
mmu-miR-195a-5p mmu-miR-497a-5p mmu-miR-672-5p mmu-miR-15b-3p mmu-miR-31-3p mmu-miR-15a-3p mmu-miR-409-3p mmu-miR-16-1-3p mmu-miR-1967 mmu-miR-322-3p mmu-miR-1907 mmu-miR-761
